# mitochondrial DNA repair

Organism: Sus scrofa
Source: Gene Ontology annotations
Aspect: biological process
Evidence codes: IEA electronic annotation

The process of restoring mitochondrial DNA after damage.

Genes annotated directly: involved in, IEA (4):
- DNA2 (DNA replication helicase/nuclease 2)
- LIG3 (DNA ligase 3)
- MGME1 (mitochondrial genome maintenance exonuclease 1)
- NEURL4 (neuralized E3 ubiquitin protein ligase 4)

Identifier: GO:0043504
Parent terms: is a DNA repair; is a mitochondrial DNA metabolic process
